PD148415
Homo sapiens, Probes & Drugs

Targets (17):
- RECQL (RecQ like helicase): biochemical pActivity 4.6
- BLA(TEM-2): biochemical pActivity 5.74
- HTT (huntingtin): biochemical pActivity 5.0
- ALOX12 (arachidonate 12-lipoxygenase, 12S type): biochemical pActivity 4.9
- DYRK1A (dual specificity tyrosine phosphorylation regulated kinase 1A): biochemical pActivity 5.8
- ALDH1A1 (aldehyde dehydrogenase 1 family member A1): biochemical pActivity 4.75
- AMPC: biochemical pActivity 5.2
- MEN1 (menin 1): biochemical pActivity 4.47
- APEX1 (apurinic/apyrimidinic endodeoxyribonuclease 1): biochemical pActivity 4.85
- USP2 (ubiquitin specific peptidase 2): biochemical pActivity 4.95
- FFP: biochemical pActivity 4.1
- THRB (thyroid hormone receptor beta): biochemical pActivity 4.42
- BLAIMP-1: biochemical pActivity 5.67
- KMT2A (lysine methyltransferase 2A): biochemical pActivity 6.4
- POLB (DNA polymerase beta): biochemical pActivity 4.6
- LMNA (lamin A/C): biochemical pActivity 5.05
- MAPT (microtubule associated protein tau): biochemical pActivity 4.62
